Organism: Mus musculus
Source: Alliance of Genome Resources curated wild-type expression
Aspect: anatomical structure

Genes expressed here (3):
- Gli1 (GLI-Kruppel family member GLI1): (TS21, RNA in situ) PMID:11118883; (TS21, RNA in situ) PMID:9152005
- Rara (retinoic acid receptor, alpha): (TS21, RNA in situ) PMID:10842077
- Sox9 (SRY (sex determining region Y)-box 9): (TS21, RNA in situ) PMID:20034107

Structure: hindlimb digit 5 phalanx pre-cartilage condensation
Identifier: EMAPA:17734
Parent terms: is a hindlimb phalanx pre-cartilage condensation; part of hindlimb digit 5 mesenchyme
